Organism: Homo sapiens
Source: Probes & Drugs

Targets (7):
- GRIN2D (glutamate ionotropic receptor NMDA type subunit 2D): biochemical pActivity 5.03
- GRIN2C (glutamate ionotropic receptor NMDA type subunit 2C): biochemical pActivity 5.03
- GRIN2A (glutamate ionotropic receptor NMDA type subunit 2A): biochemical pActivity 5.03
- GRIN2B (glutamate ionotropic receptor NMDA type subunit 2B): biochemical pActivity 5.03
- GRIN3B (glutamate ionotropic receptor NMDA type subunit 3B): biochemical pActivity 5.03
- GRIN1 (glutamate ionotropic receptor NMDA type subunit 1): biochemical pActivity 5.03
- GRIN3A (glutamate ionotropic receptor NMDA type subunit 3A): biochemical pActivity 5.03

Compound: Gly-Hyp-Glu
